# Sorting nexins (SNX)

Organism: Homo sapiens
Source: HGNC gene groups

Sorting nexins are a large group of proteins that are localized in the cytoplasm and have the potential for membrane association either through their lipid-binding PX domain (a phospholipid-binding motif) or through protein-protein interactions with membrane-associated protein complexes. Some members of this family have been shown to facilitate protein sorting.

Members (29):
SNX1, SNX10, SNX11, SNX12, SNX13, SNX14, SNX15, SNX16, SNX17, SNX18, SNX19, SNX2, SNX20, SNX21, SNX22, SNX24, SNX25, SNX27, SNX29, SNX3, SNX30, SNX31, SNX32, SNX4, SNX5,
SNX6, SNX7, SNX8, SNX9

Identifier: HGNC group 754
